Organism: Homo sapiens
Source: ChEA3 tissue library, muscle
Content: genes co-expressed with the factor in samples of this tissue

Co-expressed genes (300):
ZBTB6, ZNF45, SNX4, RAD17, RNF139, MIER3, GTF3C3, INTS8, IMPACT, TRUB1, ZBTB33, CCDC117, COPS2, GTF2A1, ABHD10, ZNF184, SPAST, DCLRE1A, ZBTB14, DCK, GABPA, POLR2M, DESI2, OTUD6B, FBXO28,
RB1, ATMIN, CGGBP1, ZNF146, AGGF1, ALKBH8, RMP64, THAP12, MTMR6, TAF9B, COP1, NKAPD1, SMIM13, TRAPPC13, PPP4R2, RBM27, ZBTB26, ASB7, CARNMT1, CCNG1, MAPK6, EXOC5, PCGF6, ZNF180, ZNF182,
RPRD1A, PTP4A2, DEK, SLC30A9, TSLIG2, BMI1, CHUK, PLEKHF2, CMTR2, SLC25A46, LRRC40, NDFIP2, LANCL1, FBXL3, ETAA1, ASNSD1, ATG5, MSH3, BBS10, DR1, ARMC1, ADO, RAP2A, ABCD3, POT1,
VBP1, RNF2, ZNF420, YME1L1, IPO5, FBXL5, ZBTB24, ZNF501, C10orf88, EPC2, MMGT1, DDX20, MARCHF7, MSANTD4, WDCP, NUP133, HMGN4, ZBTB41, ABHD17B, SCYL2, UBE2K, NUCKS1, PPP1R8, HNRNPLL, KBTBD6,
C18ORF21, PPP1CC, LYSMD3, TADA1, ZNF443, ZFP2, DNM1L, TFAM, TRAPPC8, ZNF24, SMAD5, GLO1, DCTN4, SMARCAD1, ZMYND11, ZNF287, CNOT6, ZNF823, CHIC1, OLA1, CEBPZ, KDM1B, MYNN, LYPLA1, SP3,
PHOSPHO2, GNA13, RBAK, ZNF614, NOL11, RAB6A, ZNF112, CBFB, IREB2, TIPRL, ZMYM4, RAB2A, DNAJA2, TBK1, IPO8, OIP5, IPO7, CDV3, URI1, TOPBP1, FIGNL1, STT3B, TRAPPC11, TAF5, PALB2,
GPBP1, PYURF, MICU2, METTL9, UMAD1, METAP2, RAB14, MAT2B, BUD13, CDC27, ATF1, TIGD7, PIK3CA, ZNF607, NUDT21, AGPS, RPAP3, YEATS4, GTF2E1, CCDC47, ZFR, PDCD2, CSNK1G3, NUP58, SNRNP48,
POLR2B, SLC71A1, ZNF143, PAIP1, ORC3, MFAP3, UBA2, MBD4, FAM199X, RNF6, LEMD3, ZNF416, NBN, BIVM, RIOX2, DHX40, WDR48, RANBP9, ABCE1, PPP2R5E, FAM8A1, RPS6KC1, SUZ12, ZFP37, ZNF189,
UTP18, NUDT12, ARMCX5, MZT1, GTF3C4, ZFP91, CHMP2B, IPO11, FAM114A2, CLNS1A, ABCB10, DIMT1, FAR1, MBLAC2, STYX, CNOT8, MIS12, INTS7, CCDC138, DCAF17, UBR7, CUL2, USPL1, SET, ANKRD18EP,
ZNF572, XPO1, POLR1F, CSE1L, TIGD2, MTM1, ZFP62, TDRKH, RP11-61N20.3, SMARCA5, ARL5A, MICU3, METTL4, UCHL5, POLR1B, NDC1, PRPF40A, RRP36, ZMYM1, KRR1, ZBTB1, NADK2, ELL3, PPP4R3A, MTDH,
SIKE1, ATF2, GRPEL2, UBE2D3, IBTK, ZNF770, CAPZA2, MIB1, ZNF627, RP11-15K19.2, TRMT1L, COG6, BCAP29, CHAC2, CASD1, SIRT1, TRMT61B, KLHL12, NUP88, MAP3K7, NKRF, ZNF569, MAP2K4, ZNF879, ZNF30,
KCTD3, AZIN1, ABHD13, BRMS1L, GPR180, UBTD2, SHLD2, RSBN1, HCFC2, C21orf91, CENPQ, EIF2A, SLC30A6, ACTR5, TOPORS, UBXN4, PRELID3B, CAPRIN1, CTNNAL1, RAB28, MTREX, CLINT1, CBLL1, INTS14, TOP2B

Transcription factor: ZFP1 (ZFP1 zinc finger protein)
